Organism: Homo sapiens
Source: Harmonizome dataset HuGE Navigator Gene-Phenotype Associations
Set type: phenotype
Association: gene-phenotype associations by automated GWAS curation
Measurement: genetic association by text-mining

Genes (19):
CALR, CTLA4, F2, F5, FCGR2A, HBA1, HFE, HLA-DQB1, HLA-DRB1, HMOX1, ICOS, JAK2, KDR, MPL, MTHFR, TNFRSF13B, TNFRSF13C, TNFSF13, VEGFA

Gene list: Splenomegaly
Abnormal increased size of the spleen. (Human Phenotype Ontology, HP_0001744)
